# GO0030866 cortical actin cytoskeleton organization

Organism: Mus musculus
Source: miEAA, miRWalk GO mature

microRNAs (16):
- mmu-let-7b-5p
- mmu-miR-124-3p
- mmu-miR-136-5p
- mmu-miR-149-5p
- mmu-miR-190a-5p
- mmu-miR-223-3p
- mmu-miR-24-3p
- mmu-miR-26a-5p
- mmu-miR-297a-5p
- mmu-miR-30e-5p
- mmu-miR-324-3p
- mmu-miR-34b-5p
- mmu-miR-541-5p
- mmu-miR-758-3p
- mmu-miR-7b-5p
- mmu-miR-9-5p
